Relations of Homo sapiens SOS2 in MSigDB transcription factor motif sets, through Pathway Commons

SOS2 has its expression controlled by AR; ETS2.